Organism: Homo sapiens
Source: Gene Ontology annotations
Aspect: biological process
Evidence codes: IC inferred by curator

Genes annotated directly (1):
- FLNA (filamin A): involved in, IC

Further genes annotated to more specific terms (1):
MIR328

GO term: regulation of membrane repolarization during atrial cardiac muscle cell action potential
Any process that modulates the frequency, rate or extent of membrane repolarization during atrial cardiac muscle cell action potential.
Identifier: GO:1905000
Parent terms: is a regulation of atrial cardiac muscle cell membrane repolarization; is a regulation of membrane repolarization during cardiac muscle cell action potential
Regulates: regulates membrane repolarization during atrial cardiac muscle cell action potential
Child terms with annotated genes: negative regulation of membrane repolarization during atrial cardiac muscle cell action potential (1)
